GO term: interneuron migration from the subpallium to the cortex
Species: Danio rerio
Database: Gene Ontology annotations
Description: The directed movement of interneurons from the subpallium to the cortex during forebrain development.
Identifier: GO:0021830
Parent terms: is a substrate-independent telencephalic tangential interneuron migration
Aspect: biological process
Evidence codes: ISS sequence or structural similarity

Genes annotated directly (1):
- arl13b (ARF like GTPase 13B): involved in, ISS
